ZFHX4 (Homo sapiens): relations recorded in curated interaction databases

ZFHX4 interacts with AFG3L2 (BioGRID) [PMID 33961781]; ALOXE3 (IntAct/BioGRID) [PMID 28514442, 33961781]; ATP1A1 (IntAct/BioGRID) [PMID 30021884]; ATRX (BioGRID) [PMID 34780483]; BRD1 (BioGRID) [PMID 31753913]; CCT8L2 (BioGRID) [PMID 33961781]; CHD3 (BioGRID) [PMID 28977666]; CHD4 (BioGRID) [PMID 24440720, 28977666, 32744500]; CIC (BioGRID) [PMID 29844126]; ELK3 (IntAct/BioGRID) [PMID 35140242]; EN1 (IntAct/BioGRID) [PMID 35140242]; ERG (IntAct/BioGRID) [PMID 35140242]; FEV (IntAct/BioGRID) [PMID 35140242]; FOXB1 (IntAct/BioGRID) [PMID 25609649]; FOXI1 (IntAct/BioGRID) [PMID 35140242]; FOXJ2 (IntAct/BioGRID) [PMID 25609649]; FOXL1 (IntAct/BioGRID) [PMID 25609649, 35140242]; FOXQ1 (IntAct/BioGRID) [PMID 35140242]; GATA2 (IntAct/BioGRID) [PMID 35140242]; GATA3 (IntAct/BioGRID) [PMID 35140242]; GRHL1 (IntAct) [PMID 35013237]; GUSBP5 (BioGRID) [PMID 33961781]; H2BC9 (IntAct/BioGRID) [PMID 30021884]; HDAC1 (BioGRID) [PMID 34709266]; HNF1B (IntAct/BioGRID) [PMID 35140242].
ZFHX4 interacts with HNRNPLL (IntAct/BioGRID) [PMID 28514442, 33961781]; ISX (IntAct/BioGRID) [PMID 35140242]; KDM1A (BioGRID) [PMID 34709266]; KPNA1 (BioGRID) [PMID 33961781]; LHX1 (IntAct/BioGRID) [PMID 35140242]; LHX2 (IntAct/BioGRID) [PMID 35140242]; LHX3 (IntAct/BioGRID) [PMID 35140242]; MAGEA9 (BioGRID) [PMID 33961781]; MAGEA9B (BioGRID) [PMID 33961781]; NFIX (IntAct/BioGRID) [PMID 35140242]; OLFM2 (IntAct/BioGRID) [PMID 28514442, 33961781]; PAX2 (IntAct/BioGRID) [PMID 35140242]; PAX6 (IntAct/BioGRID) [PMID 35140242]; PAX7 (IntAct/BioGRID) [PMID 35140242]; PAX8 (IntAct/BioGRID) [PMID 35140242]; PAX9 (IntAct/BioGRID) [PMID 35140242]; PHF21A (BioGRID) [PMID 34709266]; PHIP (BioGRID) [PMID 31753913]; PRDM1 (IntAct/BioGRID) [PMID 35140242]; RAP1B (IntAct/BioGRID) [PMID 30021884]; RCOR1 (BioGRID) [PMID 34709266]; S100A4 (BioGRID) [PMID 33961781]; SOX2 (IntAct/BioGRID) [PMID 23667531, 35140242]; SOX5 (IntAct/BioGRID) [PMID 35140242]; SOX6 (IntAct/BioGRID) [PMID 35140242].
ZFHX4 interacts with SOX7 (IntAct) [PMID 35016035]; SP100 (BioGRID) [PMID 31753913]; SP7 (IntAct/BioGRID) [PMID 35140242]; SRPK2 (BioGRID) [PMID 26167880]; TBR1 (IntAct/BioGRID) [PMID 35140242]; TBXT (IntAct/BioGRID) [PMID 35140242]; TEAD1 (IntAct/BioGRID) [PMID 35140242]; TEAD2 (IntAct/BioGRID) [PMID 25609649]; TLX1 (IntAct/BioGRID) [PMID 35140242]; TLX3 (IntAct/BioGRID) [PMID 35140242]; VSX1 (IntAct/BioGRID) [PMID 35140242]; ZFHX3 (BioGRID) [PMID 33961781].